Transcription factor: CENPA (centromere protein A)
Species: Homo sapiens
Database: ChEA3 tissue library, colon
Content: genes co-expressed with the factor in samples of this tissue

Co-expressed genes (300):
CKAP2, CDCA4, NUSAP1, BUB1, BIRC5, KIF4A, CDK1, DLGAP5, KIF2C, TTK, PRC1, MCM2, SAPCD2, MSH2, PBK, RRM1, ANLN, BUB1B, CCNA2, NCAPH, RACGAP1, C4orf46, KIF11, DBF4, NCAPG2,
CEP55, ARHGAP11A, CENPO, MCM6, MAD2L1, CCT6A, PIMREG, CSE1L, TPX2, CCNB2, SLBP, CCT4, MCM4, CDCA8, AURKA, ZNF367, KIF23, CKAP5, CDCA2, CDC7, KNSTRN, CCNB1, NCAPG, CDCA5, TRIP13,
DDIAS, ABCF2, RRP1B, DEPDC1B, RAN, NCAPD3, KIF20A, CDC25C, MCM7, NCAPD2, TOP2A, RFC2, DNAJC9, PHKA1, TSN, CBX3, CENPF, GTSE1, WDR5, UHRF1, TEAD4, SPAG5, CBX2, KPNA2, PPIA,
STMN1, CKAP2L, USP1, CCT7, PLK4, RFC3, SUPT16H, NUF2, CBFB, PFN2, XRCC5, HMMR, DBIL5P, WDHD1, CDK2, EXO1, CHEK1, NEIL3, SET, E2F1, CDC45, CDCA7L, MCM3, ORC1, TCF19,
TRAP1, IPO7, FEN1, GINS1, DLX1, POLE3, TFDP1, CDC25A, POLR1B, PPP1R8, AIF1L, RFC4, CAMK2N2, DDX21, CCT5, DCLRE1A, IMPDH2, EPOP, BAZ1B, NUP205, DTL, CCT3, MCM10, POP7, MIS18A,
SMIM45, IPO5, RUMY4, CCNF, PAQR4, CENPH, KDM1A, CKS2, MRM2, PARP1, MZT1, NDC80, ILF2, SMC4, PPM1G, MND1, EFTUD2, ZNF146, TOPBP1, RCC1, CENPE, COPS3, TEDC2, LMNB2, NUDT21,
GEMIN4, RFWD3, RAD51AP1, TOMM34, GEMIN5, EIF4H, SKA3, NEMP1, AURKB, WDCP, GINS2, HOXC13, FANCI, RP11-573D15.1, ERCC6L, PTDSS1, PSMA7, SMKR1, NUP160, CDC6, CCT2, TMPO, SLC1A5, KIF14, SGO2,
GMPS, PPAT, XPO5, SAE1, XPO1, UTP14A, UTP18, SHCBP1, ELAC2, INCENP, HROB, NPM3, HJURP, NONO, POC1A, BLM, CAD, XRN2, AC004381.6, EIF2S1, CBX8, NUP93, PGAM5, WDR43, JADE3,
MAP6D1, RPA1, TNPO3, FANCG, CDKN3, CUL1, TSR1, TUBA1B, RAD54L, H2AZ1, SHMT2, AHCY, UNG, ABCE1, PSMC1, FOXM1, SEPHS1, PSMA1, HSPD1, GLO1, CENPU, NEK2, ZWINT, TFAM, KIFC1,
PSMG1, DEPDC1, ERH, PCNA, HMGB3, EARS2, SNRPB, PRPF4, CCT8, DHX9, MCTS2, PAX9, RPA2, PUS7, ASF1B, CEP72, NUDT15, TTC27, SERBP1, CHAF1A, MCMBP, PIGW, VMA21, RBBP8, PAICS,
CDC20, COPRS, CSTF2, ATP5MF-PTCD1, NIFK, RPL22L1, CDK4, THOP1, SSRP1, VRK1, FAM169A, SUV39H1, UBR7, ENTR1, HMGB2, PSMD11, ZMYND19, POLD1, STARD7, POLR3H, HMGB1, PGBD1, YEATS4, CENPI, SLC39A6,
PRIM1, AGBL5, NPM1, NME1, TMEM237, MRGBP, RUVBL2, ECT2, POLR1F, KIF18A, THOC3, C1orf53, HSF2BP, MAD2L2, SNW1, FAM241B, MTA2, STIP1, SSB, DENR, ATP6V1E2, PPIL1, ZNF887P, TXNRD3, DNA2
